GO term: regulation of tube size
Species: Xenopus laevis
Database: Gene Ontology annotations
Description: Ensuring that a tube is of the correct length and diameter. Tube size must be maintained not only during tube formation, but also throughout development and in some physiological processes.
Identifier: GO:0035150
Parent terms: is a regulation of anatomical structure size
Child terms with annotated genes: regulation of tube diameter (45)
Aspect: biological process
Evidence codes: IEA electronic annotation

Genes annotated directly (1):
- celsr2.L (cadherin EGF LAG seven-pass G-type receptor 2 L homeolog): acts upstream of or within, IEA

Further genes annotated to more specific terms (45):
adra1a.S, uts2b.S, htr7l.S, htr1b.S, edn2.S, hrh1.S, htr1d.S, uts2r.L, p2ry2.S, edn1.L, p2ry2.L, adra1b.S, uts2rl.S, adrb2.L, uts2.S, uts2r.S, ednra.S, uts2b.L, htr1b.L, ednrb.L, uts2.L, htr2b.L, edn3.S, drd1.S, htr7.L,
ednrb2.L, agtr2.L, agtr1.L, adra2c.L, ednra.L, bdkrb2.S, bdkrb2.L, drd1.L, ednrb.S, htr1a.L, uts2rl.L, adra1a.L, htr1a.S, ednrb2.S, edn1.S, gper1.S, agtr1.S, htr7l.L, adrb2.S, hrh1.L
